# BRAF

Organism: Homo sapiens
Source: Harmonizome dataset KEA Substrates of Kinases
Set type: kinase
Association: substrate-kinase associations from low-throughput or high-throughput phosphoproteomics data
Measurement: association by data aggregation

B-Raf proto-oncogene, serine/threonine kinase. This gene encodes a protein belonging to the raf/mil family of serine/threonine protein kinases. This protein plays a role in regulating the MAP kinase/ERKs signaling pathway, which affects cell division, differentiation, and secretion. Mutations in this gene are associated with cardiofaciocutaneous syndrome, a disease characterized by heart defects, mental retardation and a distinctive facial appearance. Mutations in this gene have also been associated with various cancers, including non-Hodgkin lymphoma, colorectal cancer, malignant melanoma, thyroid carcinoma, non-small cell lung carcinoma, and adenocarcinoma of lung. A pseudogene, which is located on chromosome X, has been identified for this gene. [provided by RefSeq, Jul 2008] (NCBI Entrez Gene Database, 673)

Genes (10):
MAPK1 MAP2K1 MAP2K2 BRAF RHEB SFN BAD MAP4K1 NRAS TTK

Link: http://www.ncbi.nlm.nih.gov/gene/673
